# Endothelial, Immune_plus

Organism: Homo sapiens
Source: ScType database
Tissue: Immune_plus

Expressed markers (16):
CDH5, ENG, MCAM, TEK, ICAM1, FLT1, VWF, FLT4, KDR, PTPRC, PDPN, SELE, CD34, PROM1, PECAM1, VCAM1
